Gene set: RNA polymerase II core promoter proximal region sequence-specific DNA binding (GO:0000978)
Species: Caenorhabditis elegans
Database: WormEnrichr library GO Molecular Function 2018
Set type: genes annotated to a Gene Ontology molecular function

Genes (39):
C09F5.3, cec-10, daf-19, egl-18, elt-1, elt-2, elt-3, elt-4, elt-6, elt-7, end-1, end-3, fos-1, hlh-1, hlh-2, hsf-1, jmjd-3.1, jmjd-3.2, jmjd-3.3, jun-1, let-391, mdt-8, mog-7, nfyc-1, nhr-6,
sam-10, scrt-1, snai-1, syd-9, szy-5, tbp-1, tlf-1, unc-30, unc-98, utx-1, zfh-2, zip-11, ztf-16, ztf-17
